Organism: Homo sapiens
Source: Enrichr library Jensen COMPARTMENTS (part 2 of 2)
Set type: proteins located in a subcellular compartment
Resource: http://compartments.jensenlab.org/

Genes, continued:
EPX, CKB, WNT3, PDCD6IP, SSC5D, PSAPL1, RPLP0, PDCD2, WNT16, VPS13C, SLC9A3, HABP2, CRLF1, QSOX1, RPS15A, ACP5, MLPH, HNRNPL, COL19A1, COMMD7, PPIC, ADA, WASF2, BMP2, CTSL,
ACOT13, SERPIND1, AGR2, CALML3, FUZ, PRKCA, CPNE2, SYTL1, CFHR3, CD274, UCN2, ABCB4, DPP7, CRYL1, MYO15A, BAX, CSN3, HADHA, CMTM6, TGM2, MCF2L, VAV3, EREG, NUDCD2, PDGFD,
MOV10, PDLIM2, EEA1, KRT16, APOA4, DNAJC11, SERPINA10, PRKACB, OGN, B4GALT1, EBI3, CFL2, AKR1E2, CHMP1A, C1QTNF12, NTN4, LYZL1, PAFAH1B2, AIF1L, SLC46A3, TAX1BP1, IL36A, SDC4, S100A9, PDCD6,
S100A16, PIN4, REG1A, CCT5, ARSF, GK2, OSCAR, EIF4A1, PGAP6, GNAI3, ALDOC, ENTPD2, EYS, NRF1, GPX3, MTARC2, HEBP2, TMEM59, SPR, RAB3D, MMP16, TNFSF4, UXS1, ISOC1, CFAP70,
ESD, PPIAL4A, GKN2, FLRT2, H4C2, MYO1G, CDK1, RPS3, PTPN23, PDCD1LG2, NDRG3, CDH2, ENTPD5, KRIT1, CC2D1A, KRT32, H2AC25, CES3, HSPA6, IARS1, HINT1, MMP8, BOLA2, ANOS1, SYNE2,
ACAA2, LSM6, CMTM1, URM1, MTAP, LAMA4, ITGB4, CPQ, DEFA3, TXNRD1, FABP1, CRHBP, DEFB103A, HIKESHI, ARSG, DDX19B, TSG101, MVB12A, CD209, CDH13, KLK8, GUCA2B, DYNLRB2, UCMA, TAX1BP3,
ACYP1, SERPINE3, UFSP1, CA6, PCYOX1, CAND1, H3C15, GSTA2, ARL8B, CNOT1, CELA2A, ENPEP, RPS10, LTBP3, ITGA2B, PCLO, ANGPTL3, CRNN, TUBB2A, VIL1, SPRR1B, CHRDL2, VEGFD, IFNA5, CTSD,
RPL30, CSF3, STK26, ALDH1A3, OGFOD3, BHMT, SMARCA4, PKHD1L1, ATP5F1B, GNG5, PCNA, SCP2, GPC1, EDN2, REEP2, SPTBN4, ATIC, SNCG, ACP3, PSAT1, RAB43, HDDC2, GJA1, RAB10, WNT1,
TRIM23, PGLYRP1, GALNS, VEGFC, FRAS1, CD22, CBR3, SPAST, MTUS1, DAD1, PAXX, HYOU1, EZR, OTOA, DNPH1, FMOD, IMPG2, MRGPRD, LGALS7B, PTPRJ, LMAN1, CACNA2D1, GNPTG, SAMM50, FSTL1,
ARHGEF18, CBLN3, CNKSR2, EGFL6, ERV3-1, MRGPRF, PODXL, THPO, GALNT3, TEKTL1, ACTG1, SEMA3A, PADI1, XPNPEP3, INA, GOT1, PRXL2A, HSPA13, CHMP2B, KRT34, H3C7, SLC25A3, SLC13A2, BCL2L2-PABPN1, NIPBL,
TUBA1A, MPO, CCL27, ITGAM, CCN3, H2AC8, STRIP1, POTEF, PSMA7, TAF1B, PXDNL, SOD1, APOC1, PLA1A, VPS50, GRM5, SLC27A2, LRIG3, H4C11, TNFSF9, SNX12, AZGP1, NR2C2AP, LTF, APMAP,
ABHD14A, ARF6, WLS, FBXO2, ATP5PB, GLDN, PPA1, IL3, GALNT2, GP6, CPM, PRSS33, NTN1, GNB3, MASP2, KRT37, CCDC180, PTPRO, HMGB2, OTOP1, SRC, EMILIN2, MCF2, VPS13D, PSME2,
VPS29, MARS1, VASH1, FASLG, MYO5A, COASY, H2AZ1, UBAC1, ACTG2, FGF21, EPS8, ABAT, LMAN2, ACTB, CDH16, FKBP4, ADAMTS6, NDNF, LAMP1, AZU1, PFN2, FLRT1, ACP1, PLD3, EPS8L2,
SEMA4B, PRPH, TOR1A, CLCA4, IFT20, SLC25A25, STC2, GNL3, PALS2, APOB, HOGA1, EIF3H, SLC16A1, OAF, MYO7B, JADE2, RPS3A, IFNA17, ADAMTS19, CELA1, LAMTOR2, STXBP4, IL27, LRRC15, CGB2,
COL9A1, CLIC6, CXADR, SFRP4, CCL4L1, GH1, CORT, RPS2, MGST3, F12, IST1, ATP5MK, RNASE1, ASXL1, SLC39A12, HEBP1, CCL3L3, CELA2B, PTPRC, NACA, LIPI, DCXR, GNA14, CADM1, SDF2,
PHPT1, SSH2, RP1L1, NHERF1, RNASE3, CCBE1, PDE8A, NIT2, LIME1, NDUFB9, APAF1, STUB1, CLTCL1, DEFB4A, FGFBP2, RAC2, MMP28, NDUFB3, OLFM1, H2AC18, ST3GAL6, SNED1, CFHR1, WNT2B, NIT1,
LYPD3, CDC7, SHMT2, ADGRG2, KRT6A, ENO1, RND3, ADAMTS17, CRISPLD2, SLC15A2, CER1, ADCYAP1, CMBL, POLG2, ACTA1, MNMIP1, KERA, DEFB1, KRT2, GHR, AHCYL1, GPRC5C, MVP, RBKS, DDX5,
LFNG, PUDP, APOE, BTC, TSHB, GNAQ, CLEC3B, SMC3, GRID1, FIGNL1, MYLK4, TF, LGMN, A1BG, RPS16, MSN, ENO2, SCIN, IGF1, TFF1, ARL1, INHBC, CCDC80, MSMP, SERPINA11,
CST6, MBLAC2, IBSP, KL, CD86, SERPINA5, FGF10, SLC1A3, ARTN, CALM3, TMC5, GPC3, CXCL16, H2BC12, MMP13, SLIT2, C4BPA, RETNLB, TOMM20, MAP4, ERAP1, EPS8L1, COCH, GSS, CALR,
DARS1, IL21, GNS, PRSS8, RBMX, ITM2C, H2BC13, ITIH2, SEMA4C, ITGAL, RNASE7, ANXA11, UBL3, CSNK2B, KIFAP3, SH3GL2, MTPN, ACAT1, ADAMTSL5, LRRN4, CD101, SCPEP1, TNFAIP2, ITGB1BP1, PRKACA,
GMPPA, SUB1, ITGA4, PADI2, PRKAG1, SCAMP2, TSPAN6, REN, TNFSF15, SYPL1, MSRA, NPPB, NSF, FLOT1, S100A13, FLT3LG, ATP6V0C, ADAMTS10, ATP6AP1, H2AC13, TMED7, HBEGF, PLXNA1, CSF2, CAB39,
CD276, VCAN, FBP2, IFT172, LYVE1, IL6, IFNA16, N4BP2L2, CEP164, MNDA, WNT10B, CNTF, IL33R, PPP2R1B, PZP, LIPC, BMP15, SRSF7, LYZL2, MINPP1, MPDU1, ALDH7A1, ZNF445, IFNA4, FTH1,
GSTT2B, ST13, HDAC11, SLC2A3, RTBDN, MUC13, MSMB, KRT7, DIP2B, BGLAP, CYB5R1, GREM2, COL16A1, ERMN, PDGFB, PCDHGC5, FUT8, SPP1, TUBB4A, POLG, IFT25, ACTA2, KRT8, GDF7, SIAE,
PSMC6, COL9A2, JMJD8, GNAL, APOD, MTM1, PHOSPHO1, MAOB, MGRN1, PIK3C2A, FCGR3A, RPS17, KRT19, HSP90AB1, FASN, HILPDA, SQSTM1, CPN1, PLA2G1B, SFRP1, RPL10A, TSPAN1, COL1A1, UBE2K, H2BC10,
VTN, EPPIN-WFDC6, SH3BGRL, EGFL7, SLC22A6, FGF9, SHMT1, KLHL34, HDLBP, PTP4A2, KRT27, RHEB, CPAMD8, ITGA3, IL34, CPNE3, VNN1, MMRN1, SERPINB2, YWHAG, SCG2, VWC2, ZNF649, LAMB3, SERPINA7,
ITGA1, GCA, NUCB1, SPINK1, LYZ, CD70, ERFE, NDRG2, STAG3, PTBP1, AMBN, NDUFB10, LRRK2, CRABP2, PSMA8, LRRC4C, NUDT1, IL17B, FSHB, VSIG4, CHGA, MMP11, CRYZ, DEFA1, GDF6,
CST4, IDE, SHROOM2, ZP4, RELN, PRELP, NKX6-1, TOMM70, RAB1A, MEP1B, AMELX, ARSA, ELANE, PSMA4, EXOSC9, BCL2L2, GLYAT, CD14, ACAT2, PCBP1, UBC, F7, SLC22A5, SSC4D, PODN,
FGF16, PEX11B, COL17A1, ZNF114, LAMB1, AGRP, SNRNP25, PSMB1, UGP2, CAPN1, KISS1, MMP24, IFNA10, GDF10, TMEM106A, FAM184A, CR1, MAN1A2, ZMPSTE24, PLEKHA1, RAB33B, OSTN, HFE, AMH, GAL,
HNRNPA2B1, CES1, MYO5C, ATRN, PPP3CC, CFAP58, MYOC, UBE2D3, ANGPT2, TOM1, TM9SF2, SLC22A12, GNAZ, COPS8, PCSK5, CANT1, IFNA21, MPHOSPH8, IGFALS, SPOCK3, CAMK4, DNAJC5, UGT2B7, ADGRV1, ALK,
PTPN6, MESP2, CSTB, ADAM9, CPO, F11R, OPTC, NPHS2, PYGM, GGACT, RFNG, TLE2, H2AC15, TCN1, GATD1, PGRMC1, FGA, PSMB9, DNAJC7, NTN3, CCK, NAGK, ARMC9, COPS6, VWF,
CCT4, EIF3E, UBE2M, GDF1, CHMP4C, ARHGEF12, APPL1, A2M, ADAMTS18, PDIA6, ERBB3, CPXM2, SLC35F6, TNIK, TAC4, APOC2, LOXL2, MMP10, THBS1, COL1A2, CDH15, RAB14, FURIN, C1RL, TREH,
EIF3I, MRPL18, AK4, RELL2, SAAL1, MMP19, CRISP2, SERAC1, LYPD2, ORM1, HSPH1, DUSP26, FAM171A1, FABP5, PLOD1, AFM, AMY2A, ADAMTSL3, NIBAN2, BPIFC, TBCA, RPL26L1, AKR1C3, RAB25, PIK3CB,
CDH11, POTEE, EPHA10, CYTL1, CCN5, GC, FUT3, ASS1, EFR3A, IL4, RAB1B, SMS, SLC39A5, CCL16, AMY2B, SIPA1L3, BASP1, MT-CO2, PPT1, DEFA5, IL10RB, CPNE9, PI15, FAT4, TSPO,
KNG1, ELFN2, COLQ, SNAP23, NPY, DNAJC9, NCAN, SMPDL3B, PNPO, WNT11, GLG1, COL4A3, CST3, PYGL, ACACA, SEC11A, DDR2, COL10A1, DMKN, HAPLN1, NDUFA13, CKMT1B, EMILIN3, RALA, DYNC1H1,
UBE2G1, CST1, FGF12, C9, SUMO3, H2BC9, CTSA, MMP26, CXCL17, TAB3, GGTLC2, CD36, TTR, CCL22, IFNB1, TEKT3, GHRL, VPS37B, HEXA, CTNNB1, SLURP1, SEPTIN2, PTGR1, MAT2B, NAAA,
CALCA, TFPI, MYO1C, NAA50, PSAP, EEF2, AKR1A1, MYO5B, PCSK4, ATAD2, POTEI, DECR1, TUT4, CXCL2, MON2, STX12, LGALS7, PIBF1, TEX14, SLC20A2, SAA2, NES, RASSF9, HNRNPA1, LRRC57,
CTDSPL, PRSS1, SLC37A2, CFH, PPCS, MDS2, GGT1, TST, GLTP, KLHL17, LUM, MAMDC2, PLAU, HMGB1, CHI3L1, IFNL3, FBL, PBLD, CCL18, WFDC1, KRT81, NPPC, DNAJC13, CELA3B, CALB1,
MELTF, NPEPPS, PLCD1, GLE1, LSP1, PRSS3, EIF2S3, WDR1, LYPLA2, GGH, HAVCR2, MDGA1, MOB1B, PLVAP, SRGN, GLA, FETUB, USB1, PDZK1, WFDC2, SLC44A1, CCN1, SERPINB4, SOD3, C1QTNF2,
FSCN1, XDH, PPP1CB, CBLIF, LIPG, SLC38A1, HRG, SEMA3G, SUCLG1, DHH, TSPAN3, TAOK1, DUSP3, SELENOP, MAPK1, MST1, H2AC20, CDH6, EMID1, BKGD, NPR3, CYS1, GBE1, RPL5, HRNR,
TNFRSF11B, CDC42, PPIB, CKAP4, GAL3ST4, KRT71, TGFB2, FAP, CD248, ATP1A1, KRT18, FUCA2, SND1, LILRA5, PPL, LGALS3, CD59, CCL4, MFGE8, SCNN1A, CISD1, GPD1, RAP2B, MVK, ACTR3B,
TPP1, WNT5B, ATP6V1E1, CEL, PRR4, PYY, CD2AP, PRDX4, PTN, VCP, H2AC7, UBE2V1, KLK2, CRYM, SPEN, GSTO2, PLBD1, DUSP23, MYG1, SMR3B, CBLN2, PTH1R, SEC14L2, UBE2D2, VDAC3,
ELOB, TOR3A, EIF3B, CHMP3, ITGB7, FGG, PON3, PLOD3, BHMT2, TINAGL1, WNT7A, CDC37, RNH1, CTSW, NAPA, EFNA5, CD44, ENDOD1, SULF1, ANXA9, SEMA4A, MGAT1, EIF5A, RBBP8NL, ALOX5,
SPRR3, FRMPD1, KLK13, UBASH3A, CHMP4A, TGS1, SNF8, AIMP1, C1QTNF6, DKK2, ATP1A2, CDSN, UFC1, RAB29, APRT, AMTN, HNRNPC, SOST, COL4A5, TUBA1B, MPST, FGF8, EML5, AKR7A2, GSTT1,
RACK1, CALHM5, WAS, HP, DNAJB9, PRDX3, PSMD13, SNX9, TIAL1, MME, ATP6V1F, ABCA3, ARF3, MASP1, CYRIB, ST6GAL1, MGP, PARP4, CAPZB, TIMP4, SNX3, TIMM8B, NODAL, B3GNT1, MYDGF,
TM7SF3, ACTN1, CEMIP2, LGALS9, KLK1, CELA3A, ASPA, CTNS, CD5L, COX5B, CYFIP2, DCTD, ARF5, COX4I1, GLRX, UTRN, KRT86, IL33, CORO1B, OAZ3, MFNG, ACTR1B, ABHD14B, PROZ, NXPE4,
HNMT, CLASP1, SBSN, IL9R, CCN6, GIPC1, VPS37C, TPT1, CALML5, TUBB8, ARPC4, SIL1, FGF5, PKLR, TUBB3, BLVRA, KRT83, SERPINB12, FLRT3, TPST2, GAST, RAMP1, NCS1, VGF, PCBD1,
ACADM, CILP2, XPA, KRR1, KMT2E, ATP5MG, NPHS1, CD58, CHMP4B, DDTL, MYO6, KIFC3, LTBP4, UMOD, IL18, H3C3, BAIAP2, RPL26, ACTN4, MYLK, BPIFA1, UGT1A6, VAMP8, WARS1, IL17C,
CLDN5, VEGFA, PMP2, STX3, LRG1, SLC9A1, QPRT, CTSF, PSMD2, SLC5A10, GRIPAP1, FBLN1, AMBP, PPP2CB, PACSIN3, EDN3, DNAJC8, MOCS2, ACTR3, RPL27, DNASE2, EPCAM, ZNHIT6, CDNF, GP2,
IGFBP4, LALBA, CUX2, PSMB7, RAC3, ENTPD1, EFNA1, SLC36A2, ARG1, XCL2, BCHE, SHISA5, IDH1, TECTA, CEACAM5, TINAG, B4DRE7, RALB, APOF, FNBP1L, GSTA5, CZIB, ABCB6, PRH2, CCDC25,
PGM2, TMEM205, EAF1, BTD, TMEM109, HGS, OXSR1, KRT9, RPL39, COL25A1, KLKB1, PRCP, IL1A, TUT1, UPK2, SOSTDC1, NME3, ACOT7, RHOC, CCNY, DAB2IP, TNC, TNFRSF6B, PRR27, SRPX2,
PI4KA, TBC1D4, TUBB6, SPX, GPX1, SFTPA2, OTUB1, ACTR3C, CXCL13, LTA, RHOF, CUTA, NAPRT, VSTM1, SPTBN1, CFP, SPINT1, TPM3, UFM1, ACSL4, F9, RAB13, ARL3, B4GALT3, CCL19,
FAM168B, GALC, ALDH3A1, PLS1, LYPLA1, ADAMTS1, PDGFC, ENPP6, SERPINA3, RAB19, AGT, BCAS1, BCR, EPO, FOLH1, LTBP1, ZNF486, SLC4A4, HSPA9, EPHX2, PTPRR, CXCL8, RHOB, ALDH6A1, MROH7,
HPCAL1, MEGF9, ERLIN2, RPL34, FRMD7, ZDHHC1, APOA1, PM20D1, CDK5RAP2, CLEC14A, LRRC26, HLA-DRB5, S100A14, TSLIG1, BLOC1S1, CA4, LIPH, NPPA, MYADM, CHMP1B, IFNA8, LOXL1, CTRB1, COL22A1, B4GALT7,
TAC1, SLC26A2, EPYC, DDX3X, NECTIN4, SLC1A4, DYSF, IL5, ATP6V0D1, TNPO1, TSPAN8, TTC38, TMPRSS2, RAP2A, CNP, CCL5, APOO, MBL2, HBA2, PRADC1, S100A11, CCT8, CNFN, RAB3GAP1, P2RX4,
CPN2, IFNG, LAMB4, B4GALT5, BEX5, SLC12A2, G6PD, CHIA, CD33, RBBP9, CD74, GRHPR, GNB1, FHIT, CRKL, ARSB, SYT7, C6, ALDH2, ARSL, XYLB, ABCA1, AHCY, CA2, CX3CL1,
DCN, PROC, LGALS3BP, GOLGA7, SDCBP2, GPC4, RNASE6, SULF2, IQGAP2, DSC2, PI3, KRT76, CLEC11A, LTBP2, ENOX2, RFC1, DPEP1, C1S, CD19, JCHAIN, A8K854, APLP2, SIRPB1, CCL3L1, GCG,
SRA1, ESRRA, AEBP1, SERPINB13, RALGAPA2, WASF3, RAB3A, SPOCK1, SERPINA9, HDGF, LIF, VPS36, ENOPH1, CLSTN3, ENG, ALB, CCL21, PON1, HLA-DRB1, VPREB1, ZNF177, FXR2, UPK1A, STK25, MANF,
GNA13, PTPRG, CD84, CKLF, HBA1, CFL1, SFTPD, C8A, FGF17, SLC12A3, SRI, TRMT112, H3C1, NOG, F5, GFRA4, NME2, PPP1CA, ENPP2, ATP2B3, COMP, TPPP3, SZT2, ZNF763, KIF27,
IL16, FBLN7, PRKCZ, NRAS, ADIRF, FZD4, COL4A4, UEVLD, RUSC2, C19orf18, MTCL1, MYH3, MDP1, POTEJ, HAGH, TCTN3, AK1, DAND5, PHB1, OPRPN, ATP6V1A, CHTF8, BOLA2B, ARRDC1, SERPINI1,
ACTN2, GHRH, VPS4B, PTPN13, RBP3, WNT3A, DSG3, DYNC2I1, PGF, PCIF1, PARD6B, CCL8, SPINK5, GDPD3, INSL4, BCAN, ACSM1, C4BPB, B2M, COMT, RPE, F13A1, MAP2K1, TMPRSS13, ATP6V1C2,
VPS37D, GM2A, KRT36, GRB2, CD81, FCN3, TP53I3, COL27A1, UPK3B, ENTPD6, AQP5, PAICS, LANCL1, P4HB, FBN3, APEH, PPP1R13L, CPNE5, GOLM1, IL12B, CTTN, MYH14, COL14A1, TMEM52B, KLK5,
MLLT3, FGFBP3, MYH10, MOGS, F11, ANXA8L1, ITGB6, NAA16, CLDN3, MMRN2, H2BC7, PATE4, INS, ALDH8A1, PTPA, NCALD, ADAMTS8, DDT, NIBAN1, LDHAL6A, GOLGA4, PSMD6, MMP7, SLIT3, MATN3,
MTMR2, SMIM24, CST2, PLG, PRKCD, MARK3, UTS2, C1QA, DUT, IL32, ADAMTS12, WNT4, S100A10, SPTAN1, GART, ANXA13, POMZP3, COL20A1, CILP, ZNF446, SERPINB9, PTGR2, PFKM, KPNB1, PLSCR1,
PTPRS, XPNPEP2, H4C12, HSPA1L, LDHC, PLP2, ZFC3H1, MDH1, RHOT2, NCKAP1L, HIBCH, ODAM, NBR1, CHCHD3, VWA2, IL17F, SMC2, LGALS4, PROM2, UGT1A9, THRB, VLDLR, ENAM, LGI1, NUTF2,
TMEM132A, CTSB, MYL12A, IL6ST, ACMSD, PRDX1, CSF1, C1QTNF4, PSMB4, PODNL1, PGA5, LOXL4, UPK3A, CSN2, SPG11, EEF1AKMT1, SCGB3A1, TRAP1, PCBP2, CD38, MTCL2, IL25, TGFBR3, LAMP2, FRZB,
KHK, YWHAQ, ATP1B1, ANXA6, DES, CD7, SDHB, CXCL11, NPFF, MBLAC2P, IFNA13, DBNL, CPE, MTMR11, MMP9, PTX3, NEGR1, PFKL, ITGB8, CPZ, TMEM106B, SH3BGRL3, VNN3P, ANGPTL2, RASAL3,
CASK, ALOX15B, MS4A1, AP2M1, OSTF1, C16orf89, GNLY, RAB22A, ARF1, DPP4, CHP1, CHL1, ZP2, YWHAB, GCNT3, SFTPC, VPS26A, LMCD1, RPS28, GNL1, CRTAP, H3C12, PTH, TFF2, SH3GL3,
TFRC, RGMA, HINT3, SFT2D2, NUCB2, H2BC21, ECRG4, H2AC4, PAFAH1B1, H2AC16, RREB1, SPAG9, NAMPT, GBP6, CST9, CTSK, PSMC5, ATP5F1C, TECTB, NCOA3, MAN1B1, PSMB5, ITLN1, KLK14, CFI,
C1QB, COL6A6, VTA1, PCMT1, H4C14, NDUFAF7, SHH, AXL, DEFA6, PCSK2, CXCL6, DNM1, RPL23A, SERINC1, KPRP, S100P, RELT, CSN1S1, ST14, YWHAE, CYBRD1, NEBL, SERPINA1, FBP1, TGFA,
KLK11, PLCG2, CMTM3, EXTL2, CD55, AK2, APPL2, PDE4C, NFASC, RILPL2, CYB5R3, KLK7, GNG12, PPA2, ICAM2, PLXDC1, DNAJB1, OR11L1, CRB2, MMP25, ICAM3, KRT79, UBA52, ALDOA, WNT7B,
CRISP3, SCNN1G, GPRC5A, H3C6, POMC, PAPLN, ANXA5, CADM4, CLRN3, CTDSP1, LY96, AP4M1, NBL1, MUC2, MMP20, FLNA, TPO, CLPS, RAB6A, HPD, NAT8, CRIPTO, CUBN, NDRG1, MAN1C1,
COTL1, KRT17, FKBP1A, MIA, SLC25A5, PLA2G15, IL36B, TXNDC16, PLEKHH3, PSMB6, ABI1, HSPA5, SERINC2, BMP3, QSOX2, IGFBP1, CAB39L, ICOSLG, SNX18, ORM2, PLCB1, KRT13, TMEM63A, SERPINF1, IL6R,
ARL8A, LYPLAL1, CDHR5, ELOA, RNF149, SLCO4C1, GSTA3, SEPTIN7, SULT2B1, IL11, RARRES1, RNLS, PSMB8, PI16, CCN4, ITCH, TXN, DYNLL1, CCT3, WNT8A, ANGPTL4, TLN1, SEMA3F, GDF15, PIK3IP1,
SNCA, TSKU, ATP5F1A, MTHFD2, RS1, CMTM5, DPYSL3, RPL31, FGF1, PHGDH, OSBPL1A, ANTXR1, PGLYRP2, GOT2, RETN, PABPC3, GRN, ZDHHC15, UPK1B, JAM3, RARRES2, FGF6, AKR7A3, IFNE, STXBP2,
CD300A, SRPRA, DKKL1, CD27, HTRA1, RAB8A, APLP1, CYSRT1, YKT6, CHMP6, LAMC1, PCDH12, LYN, LYPD8, PWWP3B, LCP1, AKR1B10, EVPL, RTN4RL1, ATP5PO, TRMT10A, BBOX1, KRT84, TMC4, ASAH1,
RHOBTB3, CAD, SFRP2, SPARCL1, PLA2G6, SYNGR2, RRM1, IL9, CDC42SE2, GALNT7, KCTD12

Set: Extracellular region part
